dilated cardiomyopathy 1U
Danio rerio, Alliance of Genome Resources disease annotations

A dilated cardiomyopathy that has material basis in mutation in the PSEN1 gene on chromosome 14q24.3.

Identifier: DOID:0110455
Synonyms: CMD1U
Parent terms: is a autosomal dominant disease; is a dilated cardiomyopathy
Evidence codes: IEA electronic annotation

Associated genes (1):
- psen1 (presenilin 1): implicated via orthology, IEA based on PSEN1 (Hsa)
